Cell type: T cell, Blood, Melanoma
Species: Homo sapiens
Database: CellMarker 2.0
Cell Ontology: CL:0000084
Papers: The features of circulating and tumor-infiltrating γδ T cells in melanoma patients display critical perturbations with prognostic impact on clinical outcome. Oncoimmunology 2019 (PMID 31413911)
Tissue: Blood
Condition: Melanoma

Marker genes (2):
- CD69 (CD69 molecule): experiment (PMID 31413911)
- IL2RA (interleukin 2 receptor subunit alpha): reported as CD25; experiment (PMID 31413911)
